Gene set: trip11
Species: Homo sapiens
Database: Harmonizome dataset GeneRIF Biological Term Annotations
Description: thyroid hormone receptor interactor 11. This gene was identified based on the interaction of its protein product with thyroid hormone receptor beta. This protein is associated with the Golgi apparatus. The N-terminal region of the protein binds Golgi membranes and the C-terminal region binds the minus ends of microtubules; thus, the protein is thought to play a role in assembly and maintenance of the Golgi ribbon structure around the centrosome. Mutations in this gene cause achondrogenesis type IA.[provided by RefSeq, Mar 2010] (NCBI Entrez Gene Database, 9321)
Set type: biological term
Association: gene-biological term associations from literature-supported statements describing functions of genes
Measurement: association by literature curation

Genes (2):
COPS2 TRIP11
